Organism: Gallus gallus
Source: Gene Ontology annotations
Aspect: biological process
Evidence codes: IEA electronic annotation

Genes annotated directly (1):
- TERF1 (telomeric repeat binding factor 1): involved in, IEA

GO term: negative regulation of establishment of RNA localization to telomere
Any process that stops, prevents or reduces the frequency, rate or extent of establishment of RNA localization to telomere.
Identifier: GO:1904911
Synonyms: down regulation of establishment of RNA localisation to telomere; down regulation of establishment of RNA localization to telomere; down-regulation of establishment of RNA localisation to telomere; down-regulation of establishment of RNA localization to telomere; downregulation of establishment of RNA localisation to telomere; downregulation of establishment of RNA localization to telomere
Parent terms: is a negative regulation of biological process; is a regulation of establishment of RNA localization to telomere
Regulates: negatively regulates establishment of RNA localization to telomere
